HTR7 (Homo sapiens): relations recorded in MSigDB transcription factor motif sets

HTR7 has its expression controlled by EN1; GATA1; HNF1A; LMO2; MEIS1; MTF1; MYOD1; MYOG; PAX2; SP1; TAL1; TCF3; TCF4; TFAP2C; TFDP1; VSX1.